# etoposide BOSS

Organism: Homo sapiens
Source: Enrichr library DSigDB
Set type: genes related to a drug: targets, kinase assay hits, perturbation signatures and literature links
Resource: http://tanlab.ucdenver.edu/DSigDB/DSigDBv1.0/

Genes (30):
CYP1A2, CASP3, STK33, SETD2, TP53, CYP2C19, MDM2, CYP2D6, HPD, NCOA1, NR5A2, CYP2C9, GLP1R, CDT1, CSF3, BCL2, MAPK3, ATM, MDM4, CHEK1, GMNN, NR5A1, LGALS4, CYP3A4, TOP2A,
MAPK1, NCOA3, TDP1, ATP1B1, TOP2B
